Relations of Homo sapiens ABCG2 in curated interaction databases, through Pathway Commons

ABCG2 interacts with ACTB (IntAct/BioGRID) [PMID 26496610]; ANLN (BioGRID) [PMID 31586073]; ATP5F1B (BioGRID) [PMID 33961781]; BAG6 (BioGRID) [PMID 32645369]; CHMP4B (BioGRID) [PMID 31586073]; CHMP4C (BioGRID) [PMID 31586073]; CIT (BioGRID) [PMID 31586073]; CLPP (BioGRID) [PMID 33961781]; DBN1 (IntAct/BioGRID) [PMID 26496610]; DNAJB1 (BioGRID) [PMID 32645369]; ECT2 (BioGRID) [PMID 31586073]; ENPP1 (IntAct) [PMID 26065921]; GET4 (BioGRID) [PMID 32645369]; GOLT1B (IntAct/BioGRID) [PMID 26496610]; HAVCR1 (BioGRID) [PMID 29742433]; HSP90AA1 (BioGRID) [PMID 32645369]; HSPA8 (BioGRID) [PMID 32645369]; HSPB1 (BioGRID) [PMID 32645369]; HUWE1 (BioGRID) [PMID 32645369]; KIF14 (BioGRID) [PMID 31586073]; KIF20A (BioGRID) [PMID 31586073]; KIF23 (BioGRID) [PMID 31586073]; LGALS3 (BioGRID) [PMID 33961781]; MYO5C (IntAct/BioGRID) [PMID 26496610]; NPC1 (BioGRID) [PMID 33144569].
ABCG2 interacts with PCDH7 (IntAct/BioGRID) [PMID 26496610]; PHF12 (BioGRID) [PMID 26841866]; PIM1 (IntAct) [PMID 18056989]; RAB7A (IntAct/BioGRID) [PMID 26496610]; RNF126 (BioGRID) [PMID 32645369]; SCAMP1 (BioGRID) [PMID 33961781]; STUB1 (BioGRID) [PMID 32645369]; SYNPO (IntAct/BioGRID) [PMID 26496610]; TRIM13 (BioGRID) [PMID 33961781]; UBC (IntAct) [PMID 19909340]; UBL4A (BioGRID) [PMID 32645369]; VCP (BioGRID) [PMID 32645369]; ZNF585A (BioGRID) [PMID 26496610].